# negative regulation of protein K48-linked deubiquitination

Organism: Rattus norvegicus
Source: Gene Ontology annotations
Aspect: biological process
Evidence codes: IBA biological aspect of ancestor; ISO sequence orthology; ISS sequence or structural similarity

Any process that stops, prevents or reduces the frequency, rate or extent of protein K48-linked deubiquitination.

Genes annotated directly (2):
- Park7 (Parkinsonism associated deglycase): involved in, ISS; ISO
- Ubxn1 (UBX domain protein 1): involved in, IBA; ISO

Identifier: GO:1903094
Synonyms: down regulation of protein K48-linked deubiquitination; down-regulation of protein K48-linked deubiquitination; downregulation of protein K48-linked deubiquitination
Parent terms: is a negative regulation of protein deubiquitination; is a regulation of protein K48-linked deubiquitination
Regulates: negatively regulates protein K48-linked deubiquitination
